CHSY3
Homo sapiens, miEAA, miRTarBase mature

microRNAs (4):
- hsa-miR-124-3p
- hsa-miR-192-5p
- hsa-miR-215-5p
- hsa-miR-484
